dendritic transport
Macaca mulatta, Gene Ontology annotations

The directed movement of organelles or molecules along microtubules in dendrites.

Identifier: GO:0098935
Synonyms: dendrite cargo transport
Parent terms: is a axo-dendritic transport
Child terms with annotated genes: anterograde dendritic transport (9); dendritic transport of messenger ribonucleoprotein complex (3)
Aspect: biological process
Evidence codes: IEA electronic annotation

Genes annotated directly (2):
- LOC695887: involved in, IEA
- KIF2A (kinesin family member 2A): involved in, IEA

Further genes annotated to more specific terms (12):
A0A1D5Q2R6, HNRNPU, KIF3B, KIF5A, KIF5B, KIF5C, KIFAP3, KIFC2, RAB17, SFPQ, STAU1, STAU2
